Organism: Homo sapiens
Source: Harmonizome dataset GO Biological Process Annotations 2025
Set type: biological process
Association: gene-biological process associations from curated gene annotations
Measurement: association by literature curation

Genes (189):
ROPN1B, RNASE1, MRAS, G3BP2, CDH13, KRIT1, HACD3, PRKCSH, RAPGEF4, ARHGAP31, ARHGAP6, CELSR1, BCR, RASGRP4, CDC42EP5, NKIRAS2, RIN2, CRKL, ARHGDIG, GNB1, TP53, RASGRF1, NKIRAS1, RAPGEF5, RHOD,
CDKN2A, C15orf62, TIAM1, TAX1BP3, SPNS1, VAV3, NTN1, PLCD4, CCDC88A, WASF1, ABR, EPS8L2, RAP1B, ARHGEF3, ARHGAP32, PLCE1, SHTN1, CYFIP1, ARHGAP30, ADGRG1, RRAD, ARHGAP1, RGL4, CDK2, CDC42EP4,
CCDC88C, PDPN, CTNNAL1, PLD2, RALGAPB, RASGRF2, RUNDC3A, DOK2, RB1, LIMK1, RHEB, RHEBL1, ABI2, SOS1, RASGEF1A, HRAS, RAB6C, CDC42EP1, DOCK7, RIT2, TNK2, ARHGAP33, RHOG, RALGPS2, EPS8L3,
DOK3, ROCK1, RAPGEF3, ELMO1, ARFIP2, RASL10A, RASGRP3, NCKAP1, ARL3, VPS72, SGSM3, RASGRP2, DOK1, MYO9B, GNA12, RALGPS1, AIF1, RALB, ROCK2, RHOA, RTKN, RAP2C, NF1, ARHGAP9, VAV1,
ARHGAP5, SOS2, EPS8, RRAS, GNA13, BCL11B, SIAH2, NGFR, CDPF1, KSR1, ADRA2A, ERAS, RALGDS, NCOA3, LRRK2, ARHGAP15, C6orf89, RACGAP1, NUCB2, PARK7, EPS8L1, RAP2B, MAPKAPK5, COL1A2, RHOB,
GDI1, PLEKHG5, NRAS, RRAS2, FARP2, USP8, G3BP1, ARHGAP35, ARHGEF7, RGL3, RAPGEF2, RASGEF1C, CCNA2, ARHGAP4, PLEKHG7, RGL2, RRAGC, GARRE1, ARHGEF18, ARHGDIA, RASGRP1, USP50, RASSF1, ARHGEF1, HACE1,
ARHGAP12, ARHGAP29, PLK2, GRAP, RIPOR1, RERG, CDC42EP3, RALA, IGF1, ARHGAP18, RASGEF1B, ARHGAP8, DIRAS3, RAPGEFL1, ARHGEF11, ARHGDIB, RAPGEF1, RAPGEF6, WAS, NUCB1, CHORDC1, TIAM2, RAB18, RAB38, AGTR1,
BRK1, CDC42EP2, RGS19, ARHGAP27, KSR2, FGF13, GRB2, REPS1, DBNL, GRAP2, PHACTR4, RAP2A, VAV2, RAP1A

Set: small GTPase-mediated signal transduction
Link: http://amigo.geneontology.org/amigo/term/GO:0007264
